Organism: Caenorhabditis elegans
Source: TFLink, small- and large-scale evidence

Targets (7):
- ears-2 (Nondiscriminating glutamyl-tRNA synthetase EARS2, mitochondrial)
- idhg-1 (Isocitrate dehydrogenase)
- mlcd-1 (Malonyl-CoA decarboxylase, mitochondrial)
- mrps-28 (Mitochondrial Ribosomal Protein, Small)
- pck-2 (Phosphoenolpyruvate carboxykinase)
- sre-23 (Serpentine Receptor, class E (Epsilon))
- wrt-3 (Warthog protein 3)

Transcription factor: pat-9 (C2H2-type domain-containing protein;Zinc finger protein pat-9)
